Transcription factor: TBX3 (T-box transcription factor 3)
Species: Homo sapiens
Database: TFLink, small-scale evidence

Targets (2):
- CDKN1A (cyclin dependent kinase inhibitor 1A): inferred by curator [TRRUST]; PMID 29087512, 20624445
- CDKN2A (cyclin dependent kinase inhibitor 2A): inferred by curator [TRRUST]; PMID 15300007, 29087512, 20624445
